Organism: Mus musculus
Source: miEAA, NPInter precursor

microRNAs (1):
mmu-mir-375

microRNA set: NONMMUG013936
